Gene list: tetramethrin
Species: Homo sapiens
Database: Harmonizome dataset CTD Gene-Chemical Interactions
Description: A phthalimide insecticide that has formula C19H25NO4. (Chemical Entities of Biological Interest Ontology, CHEBI_39397)
Link: http://ctdbase.org/detail.go?type=chem&acc=C009424
Set type: chemical
Association: gene-chemical associations by manual literature curation
Measurement: association by literature curation

Genes (9):
AR, CES2, CYP3A4, ESR1, ESR2, IGF1, IGF2, NR1I2, NR3C1
